Organism: Homo sapiens
Source: MSigDB 2026.2.Hs, Human Phenotype Ontology

Members (52):
MYL2 ACTC1 KCNE5 SLC19A2 BMP2 SCN5A TRPM4 TBX20 DNMT3A CACNB2 NDUFB11 KCNE3 KCTD1 MYH6 GATA4 TNNI3K SLMAP FBXL4 KCNJ8 NAA10 CACNA1S SEMA3A SCNN1A GPD1L ACTN2
KCND3 CAP2 LMNA CACNA2D1 HCCS CACNA1C SCN3B GATA6 HCN4 FLAD1 EMD MT-CYB PKP2 SCN2B NKX2-5 TTN RYR1 NUP155 AKAP9 TLL1 SPRED1 COX7B SCN10A RANGRF ABCC9
CITED2 SCN1B

Set: HP_SUPRAVENTRICULAR_TACHYCARDIA
Supraventricular tachycardia. Supraventricular tachycardia (SVT) is an abnormally increased heart rate (over 100 beats per minute at rest) with origin above the level of the ventricles. [HPO_CONTRIBUTOR:DDD_dbrown, https://orcid.org/0000-0002-0736-9199]
Exact source: HP:0004755
